negative regulation of apoptotic process
Xenopus laevis, Gene Ontology annotations

Any process that stops, prevents, or reduces the frequency, rate or extent of cell death by apoptotic process.

Identifier: GO:0043066
Synonyms: anti-apoptosis; down regulation of apoptosis; down-regulation of apoptosis; downregulation of apoptosis
Parent terms: is a regulation of apoptotic process; is a negative regulation of programmed cell death
Regulates: negatively regulates apoptotic process
Child terms with annotated genes: negative regulation of neuron apoptotic process (10); negative regulation of epithelial cell apoptotic process (1); negative regulation of leukocyte apoptotic process (2); negative regulation of apoptotic signaling pathway (10)
Aspect: biological process
Evidence codes: IDA direct assay; IEA electronic annotation; IMP mutant phenotype; ISS sequence or structural similarity

Genes annotated directly (6):
- api5.S (apoptosis inhibitor 5 S homeolog): acts upstream of or within, ISS; IEA
- birc7.S (baculoviral IAP repeat containing 7 S homeolog): acts upstream of or within, IDA PMID:15853809; IEA
- hes4.L (hes family bHLH transcription factor 4 L homeolog): acts upstream of or within, IMP PMID:18710660
- hes4.S (hes family bHLH transcription factor 4 S homeolog): acts upstream of or within, IMP PMID:18710660
- tfap2b.L (transcription factor AP-2 beta L homeolog): acts upstream of negative effect, ISS | acts upstream of or within, ISS
- xiap.L (X-linked inhibitor of apoptosis L homeolog): acts upstream of or within, IDA PMID:15853809; IEA

Genes annotated directly: acts upstream of or within, IEA (42):
angpt1.L, angpt1.S, api5.L, axl.L, axl.S, bcl2l1.S, birc2.L, birc2.S, birc6.L, birc6.S, birc7.L, chd8.L, chd8.S, ciapin1.L, erbb4.L, erbb4.S, faim.L, gclc.L, gclc.S, hax1.L, hgf.L, hgf.S, kif14.L, kif14l.L, lamtor5.S,
mapk7.L, mdm2.L, mdm2.S, mdm4.S, mtdh.L, mtdh.S, naip.2.L, phip.L, phip.S, pim1.L, pim1.S, pim3.L, pim3.S, ptk2b.S, rhbdd1.L, tmbim6.S, xbp1.L

Genes annotated directly: acts upstream of or within, ISS (12):
pik3r1.S, akt1.S, rela.L, foxo1.L, naa38.L, cops5.S, plk1.S, naa38.S, birc5l.S, birc5.L, birc5l.L, klhl20.L

Shown not to apply (3):
- birc5.L : acts upstream of or within, IDA PMID:15853809; ISS
- birc5l.L : acts upstream of or within, ISS
- birc5l.S : acts upstream of or within, IDA PMID:15853809

Further genes annotated to more specific terms (22):
aurkb.L aurkb.S clcf1.L crlf1.L crlf1.S ddx3x.S foxb1.S gdnf.L hyou1.L hyou1.S ndnf.L slc35f6.L slc35f6.S stat3.2.L stat3.L syvn1.L syvn1.S triap1.L triap1.S vstm2l.L vstm2l.S wfs1.L
